essential fructosuria
Drosophila melanogaster, Alliance of Genome Resources disease annotations

A carbohydrate metabolic disorder characterized by elevated fructose levels in the blood and urine following ingestion of fructose and related sugars that has material basis in homozygous or compound heterozygous mutation in KHK on chromosome 2p23.3.

Identifier: DOID:0111680
Synonyms: Essential benign fructosuria; fructokinase deficiency; Fructosuria; Hepatic fructokinase deficiency; Ketohexokinase deficiency
Parent terms: is a autosomal recessive disease; is a Fructose Metabolism, Inborn Errors
Evidence codes: IEA electronic annotation

Associated genes (4):
- CG7328 (uncharacterized protein): implicated via orthology, IEA based on KHK (Hsa)
- CG12289 (uncharacterized protein): implicated via orthology, IEA based on KHK (Hsa)
- CG7335 (uncharacterized protein): implicated via orthology, IEA based on KHK (Hsa)
- CG7551 (uncharacterized protein): implicated via orthology, IEA based on KHK (Hsa)
